# aflatoxins-related hepatocellular carcinoma

Organism: Xenopus tropicalis
Source: Alliance of Genome Resources disease annotations
Evidence codes: IEA electronic annotation

A hepatocellular carcinoma that develops following exposure to aflatoxin.

Associated genes (3):
- ephx1 (epoxide hydrolase 1, microsomal (xenobiotic)): marker via orthology, IEA based on Ephx1 (Rno)
- ggt1 (gamma-glutamyltransferase 1): marker via orthology, IEA based on Ggt1 (Rno)
- LOC105946059 (epoxide hydrolase 1): marker via orthology, IEA based on Ephx1 (Rno)

Identifier: DOID:5022
Parent terms: is a hepatocellular carcinoma
